retinal neural layer
Danio rerio, FishEnrichr library Anatomy GeneRIF

Set type: genes linked to the term through PubMed papers that mention both

Genes (25):
- asic2 (acid sensing ion channel subunit 2)
- asic4a (acid sensing ion channel subunit family member 4a)
- asic4b (acid sensing ion channel subunit family member 4b)
- atf3 (activating transcription factor 3)
- bhlhe22 (basic helix-loop-helix family, member e22)
- celsr3 (cadherin, EGF LAG seven-pass G-type receptor 3)
- clrn1 (clarin 1)
- cntn1a (contactin 1a)
- guca1c (guanylate cyclase activator 1C)
- her4.2 (hairy-related 4, tandem duplicate 2)
- inaa (internexin neuronal intermediate filament protein, alpha a)
- irx7 (iroquois homeobox 7)
- lama1 (laminin subunit alpha 1)
- mdka (midkine a)
- nocta (nocturnin a)
- noctb (nocturnin b)
- npas4l (neuronal PAS domain protein 4 like)
- opn5 (opsin 5)
- pikfyve (phosphoinositide kinase, FYVE finger containing)
- rock2a (rho-associated, coiled-coil containing protein kinase 2a)
- smarca4a (SWI/SNF related BAF chromatin remodeling complex subunit ATPase 4a)
- sox11a (SRY-box transcription factor 11a)
- sox11b (SRY-box transcription factor 11b)
- tet2 (tet methylcytosine dioxygenase 2)
- tet3 (tet methylcytosine dioxygenase 3)
